# ventral spinal cord interneuron fate determination

Organism: Homo sapiens
Source: Harmonizome dataset GO Biological Process Annotations
Set type: biological process
Association: gene-biological process associations from curated gene annotations
Measurement: association by literature curation

The process in which a cell becomes capable of differentiating autonomously into a ventral spinal cord interneuron regardless of its environment; upon determination, the cell fate cannot be reversed. Ventral spinal cord interneurons are cells located in the ventral portion of the spinal cord that transmit signals between sensory and motor neurons and are required for reflexive responses. (Gene Ontology, GO_0060580)

Genes (1):
NKX2-2

Link: http://amigo.geneontology.org/amigo/term/GO:0060580
